ZNF133 (zinc finger protein 133)
Homo sapiens, ChEA3 tissue library, prostate

Content: genes co-expressed with the factor in samples of this tissue

Co-expressed genes (300):
ZNF337, TMEM139, CCM2L, OS9, HOXB3, KIZ, AP1G2, TBC1D2B, ZSWIM8, AF011889.5, AC010547.9, ANOS1, ZNF211, ARHGEF25, LILRB3, SPINK13, CDK3, BDKRB2, RP11-1223D19.2, CAPN3, SDHAP1, TRDC, TRIOBP, AP000347.4, DBH,
SUGT1P1, HOXA9, CCDC33, CELF6, RP11-23J9.7, RP11-419C5.2, EIF4ENIF1, AGAP6, HAND2, C3orf85, VPS11, MMP12, ANOS2P, PLCG1, RP11-248C1.3, SMIM26, FGF10, AC009120.3, AC010642.2, AGAP5, ZNF550, HOXB4, SULT1A3, PSPC1P1, HOXB2,
SSPN, ZNF23, RP11-343C2.9, ARSL, ST6GALNAC6, DMBT1, FGF7, ANG, CFAP410, RP11-574K11.31, AGAP13P, CHST4, RAB40A, KLC4, IDSP1, UNC13D, CYP4F24P, TRPV2, SETD4, ABCB1, SULT1A2, IDS, MED28P7, PLA2G15, TEN1,
SH3BP5, RP13-33H18.1, CHMP4A, RNASE4, LGALS3BP, APOBEC3G, CTD-2666L21.1, ARSLP1, KRT18P4, BMS1P7, GBGT1, RP11-834C11.7, PDPR, RP11-182J1.14, BPIFB9P, KLRA1P, RFPL1, ZBTB32, ABHD16A, RP11-64D22.5, ZNF839P1, ALPP, ZNF251, RP11-1221G12.2, RP11-844P9.2,
RAB40AL, CLDN34, REP15, CTD-2649C14.1, RP11-407P15.1, TRGV1, TCAF2P1, GRIFIN, GOLGA2P2Y, RBMY2CP, RBMY2DP, PYY2, CADM3, RP11-403P17.5, ZCCHC18, RPL23AP51, TRGV5, CSH2, UBE2L4, XX-FW81066F1.2, ENPP7P1, SIGLEC6, CICP4, ENPP7P4, RP11-392E22.5,
CSPG4P5, GS1-124K5.8, AC005779.2, RAB28P5, REG3A, GOLGA8O, AC093063.2, RP1-172N19.1, CSH1, RP11-303G3.6, EEF1DP2, DEFB109B, IGKJ2, AC073135.8, CICP6, LILRA4, PPP1R2P1, RP11-157L3.6, RP11-15B24.3, RP5-937E21.8, WFIKKN2, ALPI, OR2A1, RP11-697N18.3, AC025263.3,
RAI2, GLUD1P6, RP11-433C9.3, DEFB131A, SASH3, CCDC180, RP11-506K19.1, TSSK1B, RP11-192I24.1, PGBD4P3, ZFTA, IFNWP19, IGKJ1, PARP4P3, IL21, RP11-145E5.5, AP005242.1, AP002884.2, PFN1P3, KCNE5, SIGLEC22P, POMT1, AC007228.8, RP11-382B18.5, AC055876.1,
AC004381.8, GPR78, RP11-605P22.1, RP11-536C10.20, EEF1DP7, RP11-481L19.3, NPEPL1, RBMY2BP, RP4-809F18.1, GCSHP3, RP11-404P21.9, RP11-402G3.5, RP11-141C7.5, ELMO2, RP13-228J13.10, RP13-210D15.4, HSFY2, PGA5, CLEC19A, RP4-614O4.11, SPDYE18, SAA2-SAA4, CLCP1, HCG27, CD99P1,
FAM238A, RP11-343C2.7, GOLGA8M, MGAM2, TMEM247, LGR5, RP11-727A23.8, BMS1P21, RPS4XP16, RP11-795F19.5, CTD-2547E10.6, CYP4A26P, INHCAP, OR5BT1P, RP11-586K12.13, PCBP2, OR2A20P, OR9K1P, RECQL5, CTD-2313N18.7, KLF17P2, AC023908.1, RP4-777O23.3, RP11-403I13.4, ADGRG3,
LDC1P, IRF3, RP11-123K3.4, RP11-236F9.2, DRICH1, OR8T1P, ANKFN1, RP11-474N8.9, SLC6A21P, FAM74A3, DEFB109D, OR6E1P, BMS1P3, PHKA2, PDXDC1, RP1-172H20.4, FDPSP7, TBC1D26, ANTXRLP1, RP11-55J15.2, MRPL35P3, TRGV4, RPSAP41, GS1-600G8.4, RP11-508N22.9,
OR7E12P, RP11-23J9.6, ANKRD62P1, RP13-210D15.9, AL365273.1, CTD-2285G11.1, RP11-536C10.12, FAM90A2P, ENPP7P3, AC090774.2, CYP2G1P, CDK5RAP3, ATXN3L, DASS-23B5.1, RP11-369J21.13, ENDOU, RP11-342A23.1, GIMD1, RP11-885B4.2, RP11-100G15.10, GPR79P, RP11-193F5.4, GS1-259H13.13, RP11-100G15.12, AC007875.2,
HMGB3P20, ENPP7P7, NBPF15, RP11-346J10.2, RP11-77K12.5, MBL1P, PPP1R2P4, ADAD2, SLC71A3P, NRN1L, RP11-98L5.5, OR7E101P, RP11-215A19.2, SMIM2, C5orf67, ESRRAP2, NR2E3, OR5E1P, UBE2Q2P11, RNF186, OR5AH1P, ZNF512, CR848007.2, TPTE2P5, PTK7
